Organism: Caenorhabditis elegans
Source: WormEnrichr library Human Diseases from WormBase 2018
Set type: genes linked to a human disease

Genes (10):
- mua-6 (Intermediate filament protein ifa-2)
- ifa-1 (Intermediate filament protein A;Intermediate filament protein ifa-1)
- ifb-2 (Intermediate filament protein ifb-2)
- ifa-4 (Intermediate filament protein ifa-4)
- ifd-2 (Intermediate filament protein ifd-2)
- ifc-1 (Intermediate filament protein ifc-1)
- ifb-1 (Intermediate filament protein ifb-1)
- ifc-2 (IF rod domain-containing protein;Intermediate Filament, C;Intermediate filament protein ifc-2)
- ifa-3 (Intermediate filament protein ifa-3)
- ifd-1 (Intermediate filament protein ifd-1)

Set: epidermolysis bullosa simplex Dowling-Meara type(DOID:0060735)
